# response to osmotic stress

Organism: Schizosaccharomyces pombe
Source: Gene Ontology annotations
Aspect: biological process
Evidence codes: IMP mutant phenotype

Any process that results in a change in state or activity of a cell or an organism (in terms of movement, secretion, enzyme production, gene expression, etc.) as a result of a stimulus indicating an increase or decrease in the concentration of solutes outside the organism or cell.

Genes annotated directly (1):
- plb1 (lysophospholipase 1): involved in, IMP PMID:12715160

Further genes annotated to more specific terms (16):
ada2, glo1, gpd1, hsp16, orb6, pkd2, psr1, ptc1, ptc3, skb1, srk1, sty1, tcb1, tcb3, trk2, wis1

Identifier: GO:0006970
Synonyms: osmotic response; osmotic stress response
Parent terms: is a response to stress; is a response to abiotic stimulus
Child terms with annotated genes: hypotonic response (2); hyperosmotic response (2); response to salt stress (4); cellular response to osmotic stress (15)
